Gene set: phosphoric diester hydrolase activity (GO:0008081)
Species: Danio rerio
Database: FishEnrichr library GO Molecular Function 2018
Set type: genes annotated to a Gene Ontology molecular function

Genes (16):
- gpcpd1 (glycerophosphocholine phosphodiesterase 1)
- mppe1 (metallophosphoesterase 1)
- smpdl3b (sphingomyelin phosphodiesterase acid like 3B)
- apex2 (apurinic/apyrimidinic endodeoxyribonuclease 2)
- smpd5 (sphingomyelin phosphodiesterase 5)
- smpdl3a (sphingomyelin phosphodiesterase acid like 3A)
- smpd2a (sphingomyelin phosphodiesterase 2a)
- smpd1 (sphingomyelin phosphodiesterase 1)
- pld1a (phospholipase D1a)
- smpd2b (sphingomyelin phosphodiesterase 2b)
- enpp2 (ectonucleotide pyrophosphatase/phosphodiesterase 2)
- enpp6 (ectonucleotide pyrophosphatase/phosphodiesterase 6)
- napepld (N-acyl phosphatidylethanolamine phospholipase D)
- pld6 (phospholipase D family, member 6)
- apex1 (apurinic/apyrimidinic endodeoxyribonuclease 1)
- si:ch211-141o9
